Phenotype: organism osmotic stress response variant
Species: Caenorhabditis elegans
Database: WormBase phenotype annotations
Description: Animals exhibit variations in their response to osmotic stress compared to that observed in control animals.
Identifier: WBPhenotype:0000876
Parent terms: is a organism stress response variant
Child terms with annotated genes: organism high sodium chloride hypersensitive (7); cellular osmotic stress response variant (3); organism hypertonic lethality increased (52); osmolarity modulated swimming variant (2); organism osmotic stress resistant (14); organism osmotic stress hypersensitive (7)

Genes whose perturbation gives this phenotype (45):
- acs-3 (Long-chain-fatty-acid--CoA ligase): (allele) WBPaper00045015
- alfa-1 (ALS/FTD Associated gene homolog): (allele) WBPaper00044611; (RNAi) WBPaper00044611
- aqp-8 (Aquaporin-9): (allele) WB:WBVar00250880
- C53B4.9 (ncRNA): (RNAi) WBPaper00024542
- C53D6.12 (ncRNA): (RNAi) WBPaper00024542
- cdr-1 (CaDmium Responsive): (RNAi) WBPaper00024695
- clec-13 (C-type LECtin): (RNAi) WBPaper00024542
- clec-15 (C-type LECtin): (RNAi) WBPaper00024542
- daf-2 (Insulin-like receptor subunit beta;Protein kinase domain-containing protein;receptor protein-tyrosine kinase): (allele) WBPaper00041295
- dpy-10 (Cuticle collagen dpy-10): (RNAi) WBPaper00053771
- dpy-2 (Cuticle collagen dpy-2): (RNAi) WBPaper00053771
- dpy-3 (Nematode cuticle collagen N-terminal domain-containing protein): (RNAi) WBPaper00053771
- dpy-7 (Cuticle collagen dpy-7): (RNAi) WBPaper00053771
- dpy-9 (Nematode cuticle collagen N-terminal domain-containing protein): (allele) WBPaper00032031
- elt-3 (Transcription factor elt-3): (RNAi) WBPaper00032031
- F07C6.5 (ncRNA): (RNAi) WBPaper00024542
- F38E11.10 (ncRNA): (RNAi) WBPaper00024542
- F38E11.11 (ncRNA): (RNAi) WBPaper00024542
- fat-6 (Delta(9)-fatty-acid desaturase fat-6): (RNAi) WBPaper00024542
- gck-3 (Germinal center kinase 3): (RNAi) WBPaper00037955; (RNAi) WBPaper00030813
- gcy-28 (Receptor-type guanylate cyclase gcy-28): (allele) WB:WBVar00251299
- glr-1 (Glutamate receptor 1): (allele) WBPaper00032216
- hgo-1 (Homogentisate 1,2-dioxygenase): (RNAi) WBPaper00024542
- hsp-12.3 (SHSP domain-containing protein): (RNAi) WBPaper00024542
- hsp-12.6 (SHSP domain-containing protein): (RNAi) WBPaper00024542
- hsp-70 (Heat shock protein 70): (RNAi) WBPaper00024542
- lea-1 (Plant Late Embryo Abundant (LEA) related): (RNAi) WBPaper00024566; (RNAi) WBPaper00062424
- mua-6 (Intermediate filament protein ifa-2): (RNAi) WBPaper00024542
- nceh-1 (Alpha/beta hydrolase fold-3 domain-containing protein): (RNAi) WBPaper00024542
- osm-11 (Notch ligand osm-11): (allele) WBPaper00032031; (allele) WBPaper00032102
- osr-1 (TPR_REGION domain-containing protein): (allele) WBPaper00032037; (RNAi) WBPaper00013472
- pmk-1 (Mitogen-activated protein kinase pmk-1): (RNAi) WBPaper00013472
- rab-6.1 (Ras-related protein rab-6.1): (RNAi) WBPaper00041559
- spp-21 (Saposin B-type domain-containing protein): (RNAi) WBPaper00024542
- T14B4.19 (Tantalus domain-containing protein): (RNAi) WBPaper00053771
- T19B10.2 (DUF19 domain-containing protein): (RNAi) WBPaper00024542
- tps-1 (Alpha,alpha-trehalose-phosphate synthase): (RNAi) WBPaper00024542
- tps-2 (Alpha,alpha-trehalose-phosphate synthase;Trehalose-6-phosphate phosphatase C-terminal domain-containing protein): (RNAi) WBPaper00024542
- ttc-36 (Tetratricopeptide repeat protein 36): (RNAi) WBPaper00024542
- unc-23 (BAG domain-containing protein): (RNAi) WBPaper00024542
- unc-63 (Acetylcholine receptor subunit alpha-type unc-63): (allele) WB:WBVar00143040
- wnk-1 (Serine/threonine-protein kinase WNK): (RNAi) WBPaper00037955
- ZK897.2 (ncRNA): (RNAi) WBPaper00024542
- ZK897.3 (ncRNA): (RNAi) WBPaper00024542
- ZK897.4 (ncRNA): (RNAi) WBPaper00024542

Further genes annotated to more specific terms (73):
aak-2 vha-3 glf-1 vha-8 his-33 dyn-1 his-47 ctl-3 irld-55 acs-1 vha-15 hmit-1.1 bus-24 ctl-1 pbs-7 snrp-200 gei-4 nhr-67 pas-6 unc-32 F59C12.t2 ulp-2 edg-1 fbn-1 his-65
hgrs-1 Y54G11A.22 tdp-1 vha-13 col-88 gsk-3 str-176 rpn-8 rpn-7 hmit-1.2 rab-5 rpn-3 kgb-1 ctsa-1.2 Y54G11A.24 srbc-23 K08H10.17 dat-1 ept-1 ctl-2 srbc-21 his-30 Y57E12AL.6 gsy-1 his-61
fos-1 nsy-1 vha-4 F59C12.3 pals-17 gfi-2 vps-4 swip-10 mlt-10 mdt-6 pas-7 his-57 cdc-48.2 bli-5 R12E2.17 F52C6.3 spe-5 pygl-1 cua-1 pbs-3 flcn-1 Y61A9LA.1 Y51A2D.25
